microRNA set: ABHD18
Species: Homo sapiens
Database: miEAA, miRTarBase mature

microRNAs (83):
hsa-miR-106a-5p, hsa-miR-106b-5p, hsa-miR-1224-3p, hsa-miR-1234-3p, hsa-miR-125a-3p, hsa-miR-1277-5p, hsa-miR-133a-3p, hsa-miR-150-5p, hsa-miR-17-5p, hsa-miR-186-3p, hsa-miR-190a-3p, hsa-miR-197-3p, hsa-miR-20a-5p, hsa-miR-20b-5p, hsa-miR-223-5p, hsa-miR-2682-3p, hsa-miR-302a-3p, hsa-miR-302a-5p, hsa-miR-302b-3p, hsa-miR-302c-3p, hsa-miR-302d-3p, hsa-miR-302e, hsa-miR-3187-3p, hsa-miR-323a-5p, hsa-miR-329-3p,
hsa-miR-362-3p, hsa-miR-3663-5p, hsa-miR-369-3p, hsa-miR-372-3p, hsa-miR-373-3p, hsa-miR-374a-5p, hsa-miR-374b-5p, hsa-miR-374c-5p, hsa-miR-378a-5p, hsa-miR-3934-5p, hsa-miR-3941, hsa-miR-410-3p, hsa-miR-4281, hsa-miR-4435, hsa-miR-4474-5p, hsa-miR-448, hsa-miR-4701-5p, hsa-miR-4716-5p, hsa-miR-4731-5p, hsa-miR-4781-3p, hsa-miR-4789-5p, hsa-miR-5011-5p, hsa-miR-5089-5p, hsa-miR-511-3p, hsa-miR-512-3p,
hsa-miR-5186, hsa-miR-519d-3p, hsa-miR-520a-3p, hsa-miR-520b-3p, hsa-miR-520c-3p, hsa-miR-520d-3p, hsa-miR-520e-3p, hsa-miR-520g-3p, hsa-miR-520h, hsa-miR-526b-3p, hsa-miR-548s, hsa-miR-552-3p, hsa-miR-5580-3p, hsa-miR-5589-5p, hsa-miR-5692b, hsa-miR-5692c, hsa-miR-586, hsa-miR-588, hsa-miR-603, hsa-miR-6131, hsa-miR-619-5p, hsa-miR-6504-3p, hsa-miR-6506-5p, hsa-miR-655-3p, hsa-miR-6778-3p,
hsa-miR-6781-3p, hsa-miR-6867-5p, hsa-miR-7107-5p, hsa-miR-7151-3p, hsa-miR-764, hsa-miR-8086, hsa-miR-8485, hsa-miR-93-5p
